Organism: Pseudomonas aeruginosa PAO1
Source: iModulonDB, dataset precise411
Method: independent component analysis of an RNA expression compendium
Expression variance explained: 0.09%

Member genes:
- PA0493: acetyl-CoA carboxylase biotin carboxyl carrier protein subunit [Lipid transport and metabolism]
- PA0721: hypothetical protein

iModulon: Singlet-3 iModulon
Category: Singlet
